GO term: fumarate transport
Species: Pseudomonas aeruginosa PAO1
Database: Gene Ontology annotations
Description: The directed movement of fumarate into, out of or within a cell, or between cells, by means of some agent such as a transporter or pore.
Identifier: GO:0015741
Parent terms: is a C4-dicarboxylate transport
Aspect: biological process
Evidence codes: IEA electronic annotation

Genes annotated directly (2):
- dctA (C4-dicarboxylate transport protein): involved in, IEA
- PA0119 (C4-dicarboxylate transporter DctA): involved in, IEA
